protein kinase complex
Xenopus tropicalis, Gene Ontology annotations

A protein complex which is capable of protein kinase activity.

Identifier: GO:1902911
Parent terms: is a transferase complex, transferring phosphorus-containing groups
Child terms with annotated genes: insulin receptor complex (3); nucleotide-activated protein kinase complex (5); Las1 complex (1); serine/threonine protein kinase complex (89)
Aspect: cellular component
Evidence codes: IBA biological aspect of ancestor

Genes annotated directly (1):
- nek10 (NIMA-related kinase 10): part of, IBA

Further genes annotated to more specific terms (98):
acvr1b, acvr1c, acvr2a, acvr2b, akap14, atg101, atg13, ccna1, ccna2, ccnb1, ccnb1.2, ccnb2, ccnb3, ccnb5, ccnd1, ccndx, ccne1, ccne2, ccnf, ccnh, ccni, ccni2, ccnj, ccnk, ccno,
ccnp, ccnt1, ccnt2, ccny, cdk1, cdk12, cdk13, cdk14, cdk15, cdk16, cdk18, cdk19, cdk2, cdk4, cdk5, cdk5r1, cdk5r2, cdk6, cdk7, cdk9, cdkn1a, chuk, cks1b, cnppd1, csnk2a1,
csnk2b, dbf4, dbf4b, ercc3, gtf2h1, gtf2h2, gtf2h3, gtf2h4, gtf2h5, igf1r, ikbkb, ikbkg, insr, insrr, las1l, LOC100493728, LOC100498128, LOC101734328, LOC108647353, LOC108648321, LOC116407785, LOC116408593, mnat1, phka1, phka1p1,
phka2, phkb, phkg1, phkg2, prkab1, prkab2, prkaca, prkacb, prkag1, prkag2, prkag3, prkar1a, prkar1b, prkar2a, prkar2b, prkx, rb1cc1, ripply2, strada, stradb, tgfbr1, tgfbr2, tgfbr2l
